Gene set: PMC4496176-oncotarget-06-8687-s003.xls-breast Down-Regulated-04144 Endocytosis 30
Species: Homo sapiens
Database: Enrichr library Rummagene signatures
Study: PMC4496176
Set type: gene sets mined from supplementary tables of open-access papers
Resource: https://rummagene.com/

Labelled down (18):
HES1 NANOGP1 NANOGP8 ZIC3 GATA3 FOXO1 STAT6 SRF FOXA2 SRY NANOG EGR4 STAT5B HSF1 TAL1 ELK1 STAT3 ETS1
